# tRNA (uridine) methyltransferase activity

Organism: Homo sapiens
Source: Gene Ontology annotations
Aspect: molecular function
Evidence codes: IBA biological aspect of ancestor; IDA direct assay; IEA electronic annotation

Catalysis of the transfer of a methyl group from a donor to a uracil residue in a tRNA molecule.

Genes annotated directly (2):
- ALKBH8 (alkB homolog 8, tRNA methyltransferase): enables, IDA PMID:20308323; IEA
- TRMT44 (tRNA methyltransferase 44 homolog): enables, IBA

Further genes annotated to more specific terms (3):
TRMT2A, TRMT9B, TRMT2B

Identifier: GO:0016300
Synonyms: tRNA (uracil) methyltransferase activity
Parent terms: is a tRNA methyltransferase activity
Child terms with annotated genes: tRNA (uracil(54)-C5)-methyltransferase activity, S-adenosyl methionine-dependent (2); tRNA (5-carboxymethyluridine(34)-5-O)-methyltransferase activity (2); tRNA(Ser) (uridine(44)-2'-O-ribose)-methyltransferase activity (1)
